Gene list: SNU182
Species: Homo sapiens
Database: Harmonizome dataset DepMap CRISPR Gene Dependency
Link: https://depmap.org/portal/cell_line/ACH-000483
Set type: cell line
Association: gene-cell line associations by sensitivity of cell line to gene knockdown
Measurement: relative cell proliferation

Genes (1082):
AGTR2, ZNF354C, VSX1, ZNF41, FHIP2B, TMEM256, HOXD1, GRAMD2A, TUBA8, CLEC10A, ENTREP2, IRF3, GLT8D2, SLC9C2, RAB33A, RGS4, GJA8, SAYSD1, LYAR, CFAP157, RAPGEF4, SLC36A1, CARMIL3, ADAMTS1, ZSCAN5A,
CD200R1, DTHD1, CAPN3, TMEM67, INSYN2A, FXR2, ST7, LRRC10B, DGCR6L, BPHL, TOMM40L, PLA2G2F, ZDHHC15, NLRP11, BRSK2, DNAH1, MYOM1, CCDC112, DCHS2, MPDZ, SLC2A4, ZNF281, HEATR9, TPM1, ADIPOQ,
NDRG1, ATCAY, CD302, ASTN2, ASB14, ARMH2, RXFP3, BCKDHB, CYP7A1, PPIC, ATP8B4, GRIN2A, SYCE1L, REXO4, SPTA1, AKAP7, EID1, ZBED3, EML6, PNPLA4, SP8, RIMBP3, DACH1, GSPT2, OPN3,
RRAGB, SHISAL2A, PGBD4, CLCN5, CES5A, KCNA4, TIMP1, SMIM2, IGHMBP2, PCDH19, ASB1, GNAI3, LDOC1, WTIP, RC3H2, VAV1, DKK2, PAGE2, AKAP6, KLHL13, PSTPIP1, RNF169, INAVA, PRODH, DTD1,
BCAP29, YBX2, MME, PPM1N, MS4A15, CACNA1D, LTN1, ZIC4, TRPM6, OR2W3, PI4K2B, SRGAP1, BFAR, MYRF, RABGAP1, MFSD1, FGF11, DEFB136, SHCBP1, SPATA20, PNPLA6, TFAP2E, GRIA4, DRD1, ANKRD13A,
ZNF266, FAM107A, NGB, ZIC3, PPP1R3F, MARCHF7, SLC5A1, RAG1, DGCR6, ZNF205, FKTN, FBXL17, NPFF, SIGLEC7, VWA5B2, SMIM18, LHX6, GFPT2, RNF111, CPT2, AKAP12, NMRAL1, TMCO5A, SLC30A4, SPAG7,
ARMC8, IGIP, PCDH18, AGGF1, ASPHD2, QTRT1, RCAN1, DNAH3, ALX4, RDX, THOP1, TOR1AIP1, SDF2L1, PARP12, CASK, RNF215, RASL11B, TOP3B, SEMG1, TGIF2LX, STIM2, CCSER2, CDC42EP5, NANOS1, MNX1,
LYVE1, AAK1, MPPE1, RINL, L3MBTL1, SLC25A18, MEST, RBMXL3, LRRC1, FAM24A, PURG, ACOT2, SHBG, SHPK, PDPN, ALKBH3, MREG, KCNAB3, SUN2, NME7, CAGE1, OLFM1, MIA3, ACP2, MOB3A,
ANK2, ERO1A, DNAH2, COPS9, VSTM2B, BTN3A3, ZNF141, DYNLT1, TET2, RXFP1, SSR3, SHROOM4, FIMP1, PABPN1L, CERCAM, CACNA1A, TKFC, PGR, NHERF2, REST, PDE2A, SMARCD3, LCMT2, MMP3, AASS,
ATP5MK, CNIH1, LZTS2, RAB11FIP5, ZNF260, TEC, ADRB2, DCXR, TSPOAP1, FBXO48, SIGLEC6, RIMS1, TMEM102, PDCD1, CATSPERD, MAPK14, APPL2, LBR, ALKBH5, TTBK2, TMPRSS9, TM2D3, TSPAN1, NAGLU, RNF25,
ZSCAN4, KCNQ1, TNN, EPGN, NUDT17, TDRD5, COL6A3, GLT8D1, MIMS2, ZNF628, CXCL16, ALDH16A1, TMEM207, OR56A1, CD164, CLCN6, P2RX6, IMPACT, TAMALIN, CCDC177, CD68, KPRP, CCNE1, CKLF, PURB,
ABHD13, SMCO2, MYL2, GPX7, KLHL27, MLH3, KLK7, TRIP4, EVPL, TSPAN7, PARD3B, YTHDC2, CMKLR1, JMJD7, DSPP, NPL, EXD1, CA4, PRKCD, TMEM178B, SETD9, CPNE9, PDCD4, RTN1, CYGB,
TUBA3C, PIP4P1, TXNDC11, OR4D11, FAM185A, PHKB, YPEL3, PAIP2B, PDE8B, PRTN3, CFAP77, JAKMIP3, CABCOCO1, SUN3, CCDC34, ZNF555, VSTM5, TRPM4, ASB6, EPS8L1, GPBAR1, ECHDC3, SOX15, TSSK1B, LHFPL1,
NXF3, LMNB1, HOXA4, PCDHB1, MTCL1, ARHGEF2, POU5F1, RAD54L2, SAMD9L, NOAZFP, CCDC62, IFT70B, ASCL4, MINAR1, ZNF329, TLCD3A, SLC7A3, DEFB127, MT1A, KMT5C, IFT54, BST2, ARRDC2, ZNF785, NECTIN2,
SPHKAP, TUFT1, CALCA, SHE, REG3G, GOLM2, LIN7C, SUV39H1, CELF5, KCNJ11, FOXE3, BICDL2, OR2AG2, POLL, FSD1L, DSEL, CHML, DGKB, ARFGEF1, UBTD1, SLC13A1, OR1I1, MARK3, VMO1, ABCA3,
MYO18A, TMEM33, BLMH, TMEM106C, DAAM1, ZNF358, MTDH, KCTD11, PTCD2, TEX11, SMCHD1, SGSM2, RCAN2, SEC23IP, ZNF234, ITGB3, S1PR3, TTC9C, PRF1, ZNF449, PARD3, PEX39, STRC, DUSP3, ABCC10,
RBM12B, LMTK2, ABCA13, CA12, CD70, N4BP2L2, RGS17, NUP42, DIPK1C, FAM171B, PCGF5, COLGALT1, NDP, IBSP, TNNC2, BDH1, SIRAL1, LAMTOR1, STARD9, GPR15, DCAF10, SCGB1D2, PCMTD1, GZMB, LYSMD2,
EFNB3, PP2D1, DAOA, CEACAM1, TAFA2, HIF1AN, FGF9, TCHHL1, KCNJ15, LORICRIN, HNRNPH2, ZNF331, ZNF562, HEXA, SLC9A4, SLC44A2, TRIM6, CAMK4, COXFA4L2, CIB2, TMEM179B, TRIM60, SIRAL2, CFP, TDRKH,
RNF183, OTUD3, SHROOM2, IER5L, PARD6B, CFAP57, ZNF428, TMEM88, USP6, HEMK1, CYBB, CCDC43, FKBP11, COMMD2, HSD11B2, SNX8, TRIM9, ARL5C, INO80E, TBR1, MAP1LC3C, TMEM177, XK, MIER3, SURF4,
PHETA2, SPATA6L, PMCH, PMS1, MAP3K11, GPS2, REEP1, RIBC1, MEIOC, PSEN2, DYSF, PIK3CG, MRC1, WDTC1, GXYLT2, SV2C, IGSF6, SMIM22, PINLYP, MUC21, TBC1D32, RCBTB1, SIGLEC1, CYP26A1, GYG1,
ZNF133, TFAP2D, DKK1, ZNF747, SGCA, INSYN1, PHLDB2, OR5B3, GARRE1, SAC3D1, GALC, MEIOB, KCTD8, FGF7, NUSAP1, OR52M1, RASEF, PDXP, MORN5, TM4SF4, STAB1, CNEP1R1, SPATA16, DCAF4L2, TAS2R14,
KLK13, NIPSNAP1, RIOK3, SSR2, CCDC85B, SENP2, LIPI, STEAP2, PIGY, SEPTIN12, PLXNA4, REM1, EYA2, EML5, VAX1, ZNF784, NRTN, SEC22C, GLUD2, DLG1, KLHL40, DAPK1, SPATA31A1, NUDT16L1, TMPO,
MARCHF1, TM2D1, MACROH2A2, PDHA2, TEX26, TM2D2, CD40, MOK, AGFG2, PDE4C, OSGIN1, CRIP2, SLC16A6, FEM1C, TMEM184B, LARP6, TMEM238, GABARAP, PPP1R12C, TRAPPC13, IL17RA, ARL6IP1, SHC2, GMFB, ZSCAN31,
SNX1, TPPP2, GPX8, PRKACG, YPEL1, FGB, SLC39A2, KANSL1L, ARRB1, ARAP2, USP47, NEK1, EBPL, PRKG1, SBK1, SMCO3, APEX1, DCTPP1, NAA38, FAH, TMEM101, FBXO44, KLHL32, DMAC2L, SEC22A,
LRP6, FEZ1, BBIP1, DLX6, OAF, PABIR1, CCL8, KLRF1, ARHGEF28, NEU3, PODNL1, SASH1, MTNR1A, ARRDC5, POFUT4, SLC35F1, PCM1, GARIN1A, ITGA6, NMNAT2, TRAM2, CC2D1B, TTC13, SLC9A7, IGF1,
ATOH8, TCF7L1, PLA2G6, RRAS, POLR3D, SLC9A3, CYP27B1, TNFRSF17, FADS2, ARID4B, NR6A1, CA14, PCLO, ZCCHC18, C8orf88, EPB42, RNF181, ADD2, PADI3, SDC2, TEX55, CREBBP, H4C7, RBMS1, KRTAP3-2,
SLC35D4, TBC1D10A, CKAP2, ZCCHC14, TCHP, CCDC182, PXMP4, TNFSF9, FILIP1, EFHC2, GNG12, ISM1, TXLNA, AIG1, LUC7L2, WASHC2A, RTL10, ZFAND2B, MARCHF4, BHLHE41, ALOXE3, MR1, DHRS2, MLIP, LITAF,
CPNE5, RGS2, BEX4, NEMF, KIRREL2, ITM2B, BNIP3, MGAT3, OR9Q1, TLR5, KDM5C, ZNF219, TAF4, SIMC1, WIPI1, SLF2, SAT2, MYCN, CTSO, SRSF9, WASF1, ITGAE, SPTBN5, AKAP8L, OR9G1,
MAP3K5, REL, SPINDOC, TTC39C, NR2F1, NTN1, MICOS13, KRTAP1-5, RAB1A, PPP2R2C, GREB1, SCGB1D4, CLPX, CDKN2AIP, ZNRF4, ZNF687, CIDEC, IQCF2, CIMAP1C, TTN, C17orf107, B3GNT1, OR10R2, PCDHGB4, TNNC1,
EMX2, USP38, HCRT, AHCYL2, TSTD1, ZNF445, RAB22A, HYI, FBLN1, CSN3, SH3BP5L, SPRYD7, ZNF235, RTL8C, LCE2D, CAST, CALB2, PPFIA3, LRRC46, HAGH, C4orf51, MUCL1, TMEM205, GLYAT, GNPDA2,
CD82, CRYBB1, CLEC4F, SETX, DERL2, HECTD1, GREM2, CNTN1, LMOD2, FLRT2, FOXO3, ADPRS, MOB1A, CITED1, MAPK15, CLCC1, BRWD1, UQCC6, ACTL10, MLANA, ADAM21, CCDC8, ZNF565, CCDC74A, NFATC2IP,
PLAU, GCHFR, LGALS7, MYO3A, ZNF384, ZKSCAN8, RAB4A, GOLGA6B, ORM2, UGT1A8, FOXN3, GLS2, RTN4RL2, DHRS13, MICA, ACTA2, BBS12, CCDC122, PRRG4, WDR13, ZNF101, MIB1, FHIP1A, EPHA5, NDUFA5,
PPP2R5A, TAS2R16, CHST7, CD27, DPM2, CTXN1, FOXN2, ZDBF2, AP5Z1, CCDC38, PDE6A, PNOC, PEAK3, CFAP263, PTPN18, PCGF6, GORASP2, SAMD7, SLC26A2, FLT4, CBLN2, AP1G2, CYB5R1, SEC24A, SPAG16,
PRKACB, DBNDD2, KLF9, NCOA6, PRR29, SNAP29, TAGLN, C16orf95, MEMO1, SMAD3, TRPM8, ITIH3, UBXN6, ATP9B, RPGR, FARP2, GHR, EPC1, CREG2, CRHR1, KCNJ14, DRC11, ROPN1B, STARD4, SNX21,
USP49, ESM1, PLPBP, KLHDC1, TGFB3, USP13, AKAP11, WNT16, HLF, STK40, CALHM5, SLIRP, CEP290, MATN4, PCNX3, AK8, TXNDC17, GALNT4, ATPAF1, RPS6KC1, CEP112, NRSN1, RGS8, SOST, IL23A,
UGGT2, TNFSF18, KIF6, GPR34, KLHL2, BAIAP2L2, GOLGA6D, MAP10, TCN2, IFT52, DRG1, BEX3, ACAP1, ADAT1, ABCB10, PTRH1, DUSP16, RADX, HEATR4, DNAJC13, CZIB, FRK, TGOLN2, CKS2, ESRP2,
EXOC2, OS9, ZDHHC18, ARHGAP27, GPATCH8, PRAMEF4, GIGYF1, PRRC2C, NAA16, PAPPA, SPMIP6, NR2C1, COQ10A, SPICE1, HNRNPUL2, CEP70, SDCCAG8, MICAL1, DOK7, ADAP2, TMEM43, CAPN1, SESTD1, CATSPER4, CD3G,
SLC12A3, HCFC1R1, IFT25, PTGER3, SCG5, AXDND1, KIAA0232, S100A5, EFCAB9, KPNA4, SOCS3, SLC6A11, XXYLT1, KIF17, PON2, GPA33, SMIM29, LAMP5, C8orf33, YAP1, MTM1, STING1, C8B, PLXNC1, IL11,
FBXO39, ODF4, ZNF319, GON4L, POGLUT3, FANCF, BRCA1, PCDHGA9, MARVELD3, GARIN3, XKR8, MAPK8IP1, ERMP1, GMCL1, ZNF350, PRAMEF2, DUSP18, GAPT, JSRP1, SFXN5, OR9I1, EDIL3, BCDIN3D, OR51G2, NECAP1,
GADL1, KIAA0930, TBX1, PANK2, TROAP, RAB11A, ASB17, ERBB4, SS18, FRMPD2, PDE5A, CHD2, AGBL5, GNPDA1, EPHA8, TMEM260, WDR76, TP53INP1, SPSB1, MEOX2, F8, PCED1B, PTGS1, LNX1, ZNF846,
SOBP, PDP1, NOG, SYN1, KCNC1, DOCK3, KLF16, CIZ1, PHLPP2, CFAP276, SLC25A28, OR1N2, C12orf56, RFX5, SSX2IP, CACNG6, SLC41A2, UGDH, ZNF471, MICAL3, PDK4, CALHM6, TMEM176B, ZNF567, PPP2R2A,
KLHL36, PPP1R1A, AIMP1, HOXC10, MECP2, SOFU1, PALMD, ZNF326, GPR162, RIMKLA, CISD1, MAP2K1, ITGA9, ZNF257, DCLK1, FNDC3B, SCYL3, ZNF585A, C2orf72, CAPS, ZNF174, GNG3, SLC16A12, VPS35L, NPC1L1,
HHEX, ADAMTS5, DHCR7, XKRX, OR4C15, NECAB3, TAP2, FAM229A, ETFRF1, PSPN, TYR, TTC38, IL18, SERPINB3, OR1E1, HTR1B, AMMECR1, IL17C, DKK3, TSR3, SLC8A1, RGS9, CDC37L1, ZNF827, ARL4D,
UBXN2A, PFKFB2, OR8J1, PRKCI, AFDN, CRYBA1, IFNE
